Relations of Homo sapiens TTC33 in MSigDB transcription factor motif sets, through Pathway Commons

TTC33 has its expression controlled by FOXF2; FOXO3.